Organism: Homo sapiens
Source: Harmonizome dataset Rummagene Transcription Factor Associations 2026
Set type: transcription factor
Association: gene-transcription factor associations from automated text-mining of biomedical literature
Measurement: association by text-mining

Genes (53):
- CCNL1 (cyclin L1)
- WDR27 (WD repeat domain 27)
- LYVE1 (lymphatic vessel endothelial hyaluronan receptor 1)
- MAN2A1 (mannosidase alpha class 2A member 1)
- SLC6A2 (solute carrier family 6 member 2)
- FBXW5 (F-box and WD repeat domain containing 5)
- SOCS3 (suppressor of cytokine signaling 3)
- SFRP4 (secreted frizzled related protein 4)
- ACSM5 (acyl-CoA synthetase medium chain family member 5)
- SLC49A3 (solute carrier family 49 member 3)
- THRSP (thyroid hormone responsive)
- CYP17A1 (cytochrome P450 family 17 subfamily A member 1)
- AGPAT2 (1-acylglycerol-3-phosphate O-acyltransferase 2)
- UGT1A9 (UDP glucuronosyltransferase family 1 member A9)
- CIART (circadian associated repressor of transcription)
- TMEM178A (transmembrane protein 178A)
- PDE1C (phosphodiesterase 1C)
- CSRNP1 (cysteine and serine rich nuclear protein 1)
- DHRS2 (dehydrogenase/reductase 2)
- HLA-F (major histocompatibility complex, class I, F)
- HBA2 (hemoglobin subunit alpha 2)
- PSAT1 (phosphoserine aminotransferase 1)
- COMT (catechol-O-methyltransferase)
- THBS2 (thrombospondin 2)
- COX5B (cytochrome c oxidase subunit 5B)
- CYCS (cytochrome c, somatic)
- RASEF (RAS and EF-hand domain containing)
- CDHR3 (cadherin related family member 3)
- SLC44A3 (solute carrier family 44 member 3)
- PPP1R3C (protein phosphatase 1 regulatory subunit 3C)
- HEYL (hes related family bHLH transcription factor with YRPW motif like)
- SEMA6C (semaphorin 6C)
- TMED6 (transmembrane p24 trafficking protein 6)
- ANKRD29 (ankyrin repeat domain 29)
- CENATAC (centrosomal AT-AC splicing factor)
- PCLO (piccolo presynaptic cytomatrix protein)
- SLC7A2 (solute carrier family 7 member 2)
- UGT2A3 (UDP glucuronosyltransferase family 2 member A3)
- ZDHHC2 (zDHHC palmitoyltransferase 2)
- PALLD (palladin, cytoskeletal associated protein)
- PEG10 (paternally expressed 10)
- COL4A1 (collagen type IV alpha 1 chain)
- IFI27 (interferon alpha inducible protein 27)
- APLNR (apelin receptor)
- PDE11A (phosphodiesterase 11A)
- SCGN (secretagogin, EF-hand calcium binding protein)
- BACH2 (BACH transcriptional regulator 2)
- VXN (vexin)
- EEA1 (early endosome antigen 1)
- SPATA31H1 (SPATA31 subfamily H member 1)
- PLA2G7 (phospholipase A2 group VII)
- ARL5B (ARF like GTPase 5B)
- TIMD4 (T cell immunoglobulin and mucin domain containing 4)

Gene set: PMC12211054-spectrum.00100-25-s0002.pdf-6-ZIC1_ZIC1
Study: PMC12211054
